microtubule severing ATPase activity
Bos taurus, Gene Ontology annotations

Catalysis of the reaction: ATP + H2O = ADP + phosphate. Catalysis of the severing of a microtubule at a specific spot along its length, coupled to the hydrolysis of ATP.

Identifier: GO:0008568
Synonyms: ATP phosphohydrolase (tubulin-dimerizing); microtubule-severing ATPase activity
Parent terms: is a polypeptide conformation or assembly isomerase activity; is a catalytic activity, acting on a protein; is a ATP-dependent activity; is a microtubule destabilizing activity
Aspect: molecular function
Evidence codes: IBA biological aspect of ancestor; IEA electronic annotation; ISS sequence or structural similarity

Genes annotated directly (6):
- SPAST (spastin): enables, IEA; ISS; IBA
- FIGNL2 (fidgetin like 2): enables, IBA
- FIGN (fidgetin, microtubule severing factor): enables, IBA
- KATNAL2 (katanin catalytic subunit A1 like 2): enables, IEA
- KATNAL1 (katanin catalytic subunit A1 like 1): enables, IEA
- KATNA1 (katanin catalytic subunit A1): enables, IEA; IBA
